# 1,3-beta-D-glucan synthase activity

Organism: Schizosaccharomyces pombe
Source: Gene Ontology annotations
Aspect: molecular function
Evidence codes: IBA biological aspect of ancestor; IDA direct assay; IEA electronic annotation; IMP mutant phenotype; ISO sequence orthology; ISS sequence or structural similarity

Catalysis of the reaction: UDP-glucose + [(1->3)-beta-D-glucosyl](n) = UDP + [(1->3)-beta-D-glucosyl](n+1).

Genes annotated directly (5):
- bgs1 (primary septum and spore wall linear 1,3-beta-glucan synthase catalytic subunit Bgs1): enables, IMP PMID:12356913; IEA; ISS; IBA
- bgs2 (spore wall 1,3-beta-glucan synthase catalytic subunit Bgs2): enables, IMP (occurs in prospore membrane; part of ascospore wall (1->3)-beta-D-glucan biosynthetic process) PMID:11069657; IEA; ISS; IBA
- bgs3 (cell wall 1,3-beta-glucan synthase catalytic subunit Bgs3): enables, IEA; ISS; IBA
- bgs4 (cell wall and secondary septum 1,6 branched 1,3-beta-glucan synthase catalytic subunit Bgs4): enables, IMP PMID:15615781; IDA PMID:24165938; IEA; IBA
- SPOM_SPBP23A10.11C (circularly permuted 1,3-beta-glucanase): enables, ISO

Identifier: GO:0003843
Synonyms: beta-1,3-glucan synthase activity; callose synthase activity
Parent terms: is a UDP-glucosyltransferase activity
Child terms with annotated genes: branched 1,3-beta-D-glucan synthase activity (1)
